third-degree atrioventricular block
Rattus norvegicus, Rat Genome Database disease ontology annotations

An atrioventricular block that is characterized by bradycardia, hypotension, hemodynamic instability and complete dissociation between P waves and QRS complexes on electrocardiogram caused when conduction fails to propagate from atria to ventricles.

Identifier: DOID:0050823
Synonyms: complete AV block
Parent terms: is a atrioventricular block
Evidence codes: ISO sequence orthology

Genes annotated directly (5):
- Irx5 (iroquois homeobox 5): ISO from ClinVar
- Kcna5 (potassium voltage-gated channel subfamily A member 5): ISO from ClinVar PMID:28492532
- Ldlr (low density lipoprotein receptor): ISO from ClinVar PMID:10422804
- Syne1 (spectrin repeat containing nuclear envelope protein 1): ISO from ClinVar
- Twnk (twinkle mtDNA helicase): ISO from ClinVar
